Organism: Xenopus tropicalis
Source: Alliance of Genome Resources disease annotations
Evidence codes: IEA electronic annotation

Associated genes (1):
- ccdc78 (coiled-coil domain containing 78): implicated via orthology, IEA based on CCDC78 (Hsa)

Disease: centronuclear myopathy 4
An autosomal dominant centronuclear myopathy that has material basis in heterozygous mutation in CCDC78 on 16p13.3.
Identifier: DOID:0111224
Synonyms: CCDC78-RELATED CONDITION; CNM4; CONGENITAL MYOPATHY WITH INTERNAL NUCLEI AND ATYPICAL CORES
Parent terms: is a autosomal dominant centronuclear myopathy; is a congenital structural myopathy
